Organism: Rattus norvegicus
Source: miEAA, miRWalk GO mature

microRNAs (4):
- rno-miR-122-5p
- rno-miR-133a-3p
- rno-miR-29b-3p
- rno-miR-338-3p

microRNA set: GO0008152 metabolic process
